GO term: mitochondrial DNA replication
Species: Arabidopsis thaliana
Database: Gene Ontology annotations
Description: The process in which new strands of DNA are synthesized in the mitochondrion.
Identifier: GO:0006264
Synonyms: mtDNA replication; replication of mitochondrial DNA
Parent terms: is a DNA-templated DNA replication; is a mitochondrial DNA metabolic process
Aspect: biological process
Evidence codes: IEA electronic annotation; IMP mutant phenotype

Genes annotated directly (2):
- POLGAMMA1 (polymerase gamma 1): acts upstream of or within, IMP PMID:21427281 | involved in, IMP PMID:23167278; IEA
- POLGAMMA2 (polymerase gamma 2): acts upstream of or within, IMP PMID:21427281 | involved in, IEA
